Organism: Homo sapiens
Source: Harmonizome dataset GeneSigDB Published Gene Signatures
Set type: PubMedID
Association: gene-PubMedID associations by PubMedID of publication reporting gene signature
Measurement: association by data aggregation

Genes (22):
- MIR148A (microRNA 148a)
- RAB2A (RAB2A, member RAS oncogene family)
- ERBB2 (erb-b2 receptor tyrosine kinase 2)
- FN1 (fibronectin 1)
- ASTN1 (astrotactin 1)
- SMG7 (SMG7 nonsense mediated mRNA decay factor)
- DDR2 (discoidin domain receptor tyrosine kinase 2)
- KRAS (KRas proto-oncogene, GTPase)
- EGFR (epidermal growth factor receptor)
- CPNE4 (copine 4)
- MIR488 (microRNA 488)
- LAMC2 (laminin subunit gamma 2)
- MYC (MYC proto-oncogene, bHLH transcription factor)
- PDE4DIP (phosphodiesterase 4D interacting protein)
- NMNAT2 (nicotinamide nucleotide adenylyltransferase 2)
- LAMC1 (laminin subunit gamma 1)
- PAPPA2 (pappalysin 2)
- TNR (tenascin R)
- NCOA3 (nuclear receptor coactivator 3)
- HNF4G (hepatocyte nuclear factor 4 gamma)
- BRINP2 (BMP/retinoic acid inducible neural specific 2)
- SKAP2 (src kinase associated phosphoprotein 2)

Gene list: 17952125-Table1a
Study: PMID:17952125
Link: http://genesigdb.org/genesigdb/signaturedetail.jsp?signatureId=17952125-Table1a
